Organism: Pseudomonas aeruginosa PAO1
Source: Gene Ontology annotations
Aspect: molecular function
Evidence codes: IMP mutant phenotype

Genes annotated directly (3):
- PA0092 (hypothetical protein): enables, IMP PMID:24589350
- PA2684 (hypothetical protein): enables, IMP PMID:24794869
- PA0093 (hypothetical protein): enables, IMP PMID:24589350

GO term: toxin sequestering activity
Binding to a toxin to prevent it from interacting with other partners or to inhibit its localization to the area of the cell or complex where it is active.
Identifier: GO:0097351
Parent terms: is a molecular sequestering activity
